# DIVALPROEX SODIUM

Organism: Homo sapiens
Source: DSigDB
Evidence: approved drug, PubChem bioassay activity

Targets (1):
- ALDH5A1 (aldehyde dehydrogenase 5 family member A1)
